microRNA set: phospholipid efflux (GO:0033700)
Species: Homo sapiens
Database: miEAA, GO Annotations indirect mature

microRNAs (113):
hsa-miR-6720-5p, hsa-miR-4421, hsa-miR-6864-3p, hsa-miR-302a-3p, hsa-miR-4469, hsa-miR-93-5p, hsa-miR-3202, hsa-miR-6729-5p, hsa-miR-20a-5p, hsa-miR-339-5p, hsa-miR-1289, hsa-miR-135b-5p, hsa-miR-1305, hsa-miR-6512-3p, hsa-miR-4696, hsa-miR-6818-3p, hsa-miR-661, hsa-miR-4793-3p, hsa-miR-4287, hsa-miR-4252, hsa-miR-199a-3p, hsa-miR-6849-3p, hsa-miR-4432, hsa-miR-4309, hsa-miR-1912-3p,
hsa-miR-6722-5p, hsa-miR-1295b-5p, hsa-miR-335-5p, hsa-miR-4684-5p, hsa-miR-4786-5p, hsa-miR-1249-3p, hsa-miR-27b-3p, hsa-miR-6862-3p, hsa-miR-4685-3p, hsa-miR-27a-3p, hsa-miR-769-5p, hsa-miR-519d-3p, hsa-miR-3613-3p, hsa-miR-4294, hsa-miR-1908-5p, hsa-miR-451b, hsa-miR-4667-3p, hsa-miR-6730-3p, hsa-miR-6734-3p, hsa-miR-199a-5p, hsa-miR-660-5p, hsa-miR-4780, hsa-miR-924, hsa-miR-6869-5p, hsa-miR-4740-3p,
hsa-miR-6784-3p, hsa-miR-3190-5p, hsa-miR-3179, hsa-miR-4747-5p, hsa-miR-627-3p, hsa-miR-3620-3p, hsa-miR-4267, hsa-miR-558, hsa-miR-10a-5p, hsa-miR-26a-5p, hsa-miR-642a-3p, hsa-miR-4482-5p, hsa-miR-7703, hsa-miR-3663-3p, hsa-miR-135a-5p, hsa-miR-33b-5p, hsa-miR-485-5p, hsa-miR-508-5p, hsa-miR-5583-3p, hsa-miR-766-3p, hsa-miR-4486, hsa-miR-106b-5p, hsa-miR-6895-3p, hsa-miR-6732-3p, hsa-miR-148a-5p,
hsa-miR-5088-3p, hsa-miR-181d-3p, hsa-miR-548c-3p, hsa-miR-548s, hsa-miR-26b-5p, hsa-miR-10b-5p, hsa-miR-3162-3p, hsa-miR-33a-3p, hsa-miR-939-3p, hsa-miR-3158-5p, hsa-miR-3672, hsa-miR-593-3p, hsa-miR-642b-3p, hsa-miR-33a-5p, hsa-miR-329-3p, hsa-miR-362-3p, hsa-miR-3926, hsa-miR-33b-3p, hsa-miR-128-3p, hsa-miR-1470, hsa-miR-431-5p, hsa-miR-3135b, hsa-miR-3198, hsa-miR-3679-3p, hsa-miR-17-5p,
hsa-miR-5699-3p, hsa-miR-3130-5p, hsa-miR-4790-3p, hsa-miR-5196-5p, hsa-miR-6865-3p, hsa-miR-34a-3p, hsa-miR-613, hsa-miR-4649-5p, hsa-miR-20b-5p, hsa-miR-6887-3p, hsa-miR-129-5p, hsa-miR-4271, hsa-miR-19a-3p
